Myonuclei, Muscle
Mus musculus, singleCellBase

Subtypes: IIx; IIb; IIa; IIx_b; NMJ; MTJ
Papers: Degenerative and regenerative pathways underlying Duchenne muscular dystrophy revealed by single-nucleus RNA sequencing
Tissue: Muscle

Markers, PMID 33148801 (2):
- Myh1 (myosin, heavy polypeptide 1, skeletal muscle, adult)
- Ckm (creatine kinase, muscle)

Markers, PMID 33148801 (2):
Ckm, Myh4

Markers, PMID 33148801 (2):
- Ckm (creatine kinase, muscle)
- Myh2 (myosin, heavy polypeptide 2, skeletal muscle, adult)

Markers, PMID 33148801 (10):
Myh4, Tnnc2, Atp5mc1, Mb, Ckm, Cox6c, Tnni2, Atp5f1e, Myh1, Cox6a2

Markers, PMID 33148801 (6):
Chrne, Ckm, Col25a1, Colq, Lama2, Prkar1a

Markers, PMID 33148801 (3):
- Col22a1 (collagen, type XXII, alpha 1)
- Lama2 (laminin, alpha 2)
- Ckm (creatine kinase, muscle)
